Organism: Xenopus laevis
Source: Alliance of Genome Resources disease annotations
Evidence codes: IEA electronic annotation

Associated genes (1):
- tmem231.S (transmembrane protein 231 S homeolog): implicated via orthology, IEA based on TMEM231 (Hsa)

Disease: Meckel syndrome 11
A Meckel syndrome that has material basis in homozygous mutation in the TMEM231 gene on chromosome 16q23.
Identifier: DOID:0061296
Synonyms: Meckel Syndrome, Type 11; MKS11
Parent terms: is a autosomal recessive disease; is a Meckel syndrome
